GOBP_POSITIVE_REGULATION_OF_MITOTIC_CELL_CYCLE_SPINDLE_ASSEMBLY_CHECKPOINT
Mus musculus, MSigDB 2026.2.Mm, GO biological process

positive regulation of mitotic cell cycle spindle assembly checkpoint

Exact source: GO:0090267

Members (11):
Dync1li1, Incenp, Birc5, Mad2l1, Ndc80, Cdca8, Tpr, Xrcc3, Gen1, Mad1l1, Aurkb
